Organism: Xenopus laevis
Source: Alliance of Genome Resources disease annotations
Evidence codes: IEA electronic annotation

Associated genes (2):
- neb.L (nebulin L homeolog): implicated via orthology, IEA based on NEB (Hsa)
- neb.S (nebulin S homeolog): implicated via orthology, IEA based on NEB (Hsa)

Disease: arthrogryposis multiplex congenita-6
An arthrogryposis multiplex congenita characterized by congenital joint contractures, dysmorphic facial features, distal skeletal anomalies with clenched hands and clubfeet, and edema with fetal hydrops and that has material basis in homozygous or compound heterozygous mutation in the NEB gene on chromosome 2q23.
Identifier: DOID:0070336
Synonyms: AMC6
Parent terms: is a arthrogryposis multiplex congenita
